cartilage development involved in endochondral bone morphogenesis (GO:0060351)
Danio rerio, FishEnrichr library GO Biological Process GeneRIF Predicted zscore

Set type: genes predicted for the term from their co-expression with genes already linked to it

Genes (106):
- ackr3b (atypical chemokine receptor 3b)
- adgra2 (adhesion G protein-coupled receptor A2)
- ajuba (ajuba LIM protein)
- alcamb (activated leukocyte cell adhesion molecule b)
- amotl2a (angiomotin like 2a)
- bmp2a (bone morphogenetic protein 2a)
- boc (BOC cell adhesion associated, oncogene regulated)
- cdh2 (cadherin 2, type 1, N-cadherin (neuronal))
- cdon (cell adhesion associated, oncogene regulated)
- cdx4 (caudal type homeobox 4)
- cemip2 (cell migration inducing hyaluronidase 2)
- cers2b (ceramide synthase 2b)
- col12a1a (collagen, type XII, alpha 1a)
- col12a1b (collagen, type XII, alpha 1b)
- col18a1a (collagen type XVIII alpha 1 chain a)
- col1a1a (collagen, type I, alpha 1a)
- col1a1b (collagen, type I, alpha 1b)
- col2a1b (collagen, type II, alpha 1b)
- col4a5 (collagen type IV alpha 5 chain)
- col4a6 (collagen, type IV, alpha 6)
- crabp2a (cellular retinoic acid binding protein 2, a)
- crabp2b (cellular retinoic acid binding protein 2, b)
- creb3l2 (cAMP responsive element binding protein 3 like 2)
- cyp26b1 (cytochrome P450 family 26 subfamily B member 1)
- dld (deltaD)
- dlx3b (distal-less homeobox 3b)
- dlx5a (distal-less homeobox 5a)
- dusp6 (dual specificity phosphatase 6)
- efnb2b (ephrin B2b)
- enpp2 (ectonucleotide pyrophosphatase/phosphodiesterase 2)
- ephb4a (eph receptor B4a)
- ephb4b (eph receptor B4b)
- erbb2 (erb-b2 receptor tyrosine kinase 2)
- fbn3 (fibrillin 3)
- fgf3 (fibroblast growth factor 3)
- fgfr1a (fibroblast growth factor receptor 1a)
- fgfr2 (fibroblast growth factor receptor 2)
- foxc1a (forkhead box C1a)
- foxc1b (forkhead box C1b)
- fras1 (Fraser extracellular matrix complex subunit 1)
- frem1b (Fras1 related extracellular matrix 1b)
- frem3 (Fras1 related extracellular matrix 3)
- fzd2 (frizzled class receptor 2)
- fzd7a (frizzled class receptor 7a)
- gli1 (GLI family zinc finger 1)
- gli2a (GLI family zinc finger 2a)
- gli2b (GLI family zinc finger 2b)
- gpc4 (glypican 4)
- greb1 (growth regulating estrogen receptor binding 1)
- grhl1 (grainyhead like transcription factor 1)
- hapln1a (hyaluronan and proteoglycan link protein 1a)
- hes1 (hes family bHLH transcription factor 1)
- hmcn2 (hemicentin 2)
- hoxb1a (homeobox B1a)
- hoxc9a (homeobox C9a)
- hspg2 (heparan sulfate proteoglycan 2)
- igf2bp1 (insulin like growth factor 2 mRNA binding protein 1)
- inppl1a (inositol polyphosphate phosphatase like 1a)
- ism1 (isthmin 1)
- itga8 (integrin subunit alpha 8)
- jag1b (jagged canonical Notch ligand 1b)
- jupa (junction plakoglobin a)
- klf6a (KLF transcription factor 6a)
- kremen1 (kringle containing transmembrane protein 1)
- krt8 (keratin 8)
- lama1 (laminin subunit alpha 1)
- lamb1a (laminin subunit beta 1a)
- lum (lumican)
- meis3 (myeloid ecotropic viral integration site 3)
- meox1 (mesenchyme homeobox 1)
- mmp11a (matrix metallopeptidase 11a)
- mmp14a (matrix metallopeptidase 14a (membrane-inserted))
- mmp15b (matrix metallopeptidase 15b)
- mmp2 (matrix metallopeptidase 2)
- myf5 (myogenic factor 5)
- myh10 (myosin, heavy chain 10, non-muscle)
- net1 (neuroepithelial cell transforming 1)
- nkx2.7 (NK2 transcription factor related 7)
- nog1 (noggin 1)
- notch3 (notch receptor 3)
- pdgfra (platelet-derived growth factor receptor, alpha polypeptide)
- pes1 (pescadillo ribosomal biogenesis factor 1)
- plod1a (procollagen-lysine, 2-oxoglutarate 5-dioxygenase 1a)
- pmela (premelanosome protein a)
- prdm5 (PR domain containing 5)
- quob (quattro b)
- selenon (selenoprotein N)
- serpinh1b (serpin peptidase inhibitor, clade H (heat shock protein 47), member 1b)
- sfrp2 (secreted frizzled-related protein 2)
- sfrp5 (secreted frizzled-related protein 5)
- smo (smoothened, frizzled class receptor)
- sox9a (SRY-box transcription factor 9a)
- sparc (secreted protein, acidic, cysteine-rich (osteonectin))
- sulf1 (sulfatase 1)
- tfap2c (transcription factor AP-2 gamma (activating enhancer binding protein 2 gamma))
- tp63 (tumor protein p63)
- vangl2 (VANGL planar cell polarity protein 2)
- vclb (vinculin b)
- vwa2 (von Willebrand factor A domain containing 2)
- wnt2 (wingless-type MMTV integration site family member 2)
- wnt3a (wingless-type MMTV integration site family, member 3A)
- wnt5b (wingless-type MMTV integration site family, member 5b)
- wwtr1 (WW domain containing transcription regulator 1)
- yap1 (Yes1 associated transcriptional regulator)
- ybx1 (Y box binding protein 1)
- znf703 (zinc finger protein 703)
